# glycerol-3-phosphate dehydrogenase complex

Organism: Homo sapiens
Source: Enrichr library Jensen COMPARTMENTS
Set type: proteins located in a subcellular compartment
Resource: http://compartments.jensenlab.org/

Genes (93):
- ABHD5 (abhydrolase domain containing 5, lysophosphatidic acid acyltransferase)
- ACLY (ATP citrate lyase)
- ADIPOQ (adiponectin, C1Q and collagen domain containing)
- ADPGK (ADP dependent glucokinase)
- AGPAT2 (1-acylglycerol-3-phosphate O-acyltransferase 2)
- ALCAM (activated leukocyte cell adhesion molecule)
- ALDOA (aldolase, fructose-bisphosphate A)
- ANG (angiogenin)
- AQP3 (aquaporin 3 (Gill blood group))
- ATP5MF (ATP synthase membrane subunit f)
- BAG6 (BAG cochaperone 6)
- CBLN1 (cerebellin 1 precursor)
- CBS (cystathionine beta-synthase)
- CD36 (CD36 molecule (CD36 blood group))
- CDV3 (CDV3 homolog)
- CEBPA (CCAAT enhancer binding protein alpha)
- CEBPB (CCAAT enhancer binding protein beta)
- CES2 (carboxylesterase 2)
- CFD (complement factor D)
- CLYBL (citramalyl-CoA lyase)
- CNOT1 (CCR4-NOT transcription complex subunit 1)
- COQ3 (coenzyme Q3, methyltransferase)
- COQ9 (coenzyme Q9)
- CREM (cAMP responsive element modulator)
- CTRB1 (chymotrypsinogen B1)
- DECR1 (2,4-dienoyl-CoA reductase 1)
- DGAT1 (diacylglycerol O-acyltransferase 1)
- DHODH (dihydroorotate dehydrogenase (quinone))
- DLK1 (delta like non-canonical Notch ligand 1)
- DUOXA2 (dual oxidase maturation factor 2)
- ELOB (elongin B)
- ENO3 (enolase 3)
- ETHE1 (ETHE1 persulfide dioxygenase)
- FABP4 (fatty acid binding protein 4)
- FADS1 (fatty acid desaturase 1)
- FGFR1OP2 (FGFR1 oncogene partner 2)
- GAPDH (glyceraldehyde-3-phosphate dehydrogenase)
- GK (glycerol kinase)
- GNB5 (G protein subunit beta 5)
- GOT2 (glutamic-oxaloacetic transaminase 2)
- GPD1 (glycerol-3-phosphate dehydrogenase 1)
- GPD1L (glycerol-3-phosphate dehydrogenase 1 like)
- GPD2 (glycerol-3-phosphate dehydrogenase 2)
- HMOX2 (heme oxygenase 2)
- INO80 (INO80 complex ATPase subunit)
- INS (insulin)
- LDHA (lactate dehydrogenase A)
- LDHB (lactate dehydrogenase B)
- LDHC (lactate dehydrogenase C)
- LEP (leptin)
- LPIN1 (lipin 1)
- LPIN2 (lipin 2)
- LZIC (leucine zipper and CTNNBIP1 domain containing)
- MDH1 (malate dehydrogenase 1)
- MDH2 (malate dehydrogenase 2)
- MIER1 (MIER1 transcriptional regulator)
- MOGS (mannosyl-oligosaccharide glucosidase)
- MSH3 (mutS homolog 3)
- MYH4 (myosin heavy chain 4)
- MYH6 (myosin heavy chain 6)
- NDUFS6 (NADH:ubiquinone oxidoreductase subunit S6)
- NOM1 (nucleolar protein with MIF4G domain 1)
- NR6A1 (nuclear receptor subfamily 6 group A member 1)
- OGDH (oxoglutarate dehydrogenase)
- PEX7 (peroxisomal biogenesis factor 7)
- PGD (phosphogluconate dehydrogenase)
- PGM1 (phosphoglucomutase 1)
- PLIN1 (perilipin 1)
- PMS1 (PMS1 homolog 1, mismatch repair system component)
- PMS2 (PMS1 homolog 2, mismatch repair system component)
- PNLIP (pancreatic lipase)
- PPARG (peroxisome proliferator activated receptor gamma)
- PRDX2 (peroxiredoxin 2)
- PRDX6 (peroxiredoxin 6)
- REEP5 (receptor accessory protein 5)
- SIK1 (salt inducible kinase 1)
- SLC16A2 (solute carrier family 16 member 2)
- SLC25A13 (solute carrier family 25 member 13)
- SLC25A5 (solute carrier family 25 member 5)
- SLC25A6 (solute carrier family 25 member 6)
- SLC2A4 (solute carrier family 2 member 4)
- SNORA44 (small nucleolar RNA, H/ACA box 44)
- SREBF1 (sterol regulatory element binding transcription factor 1)
- SUOX (sulfite oxidase)
- TALDO1 (transaldolase 1)
- THRA (thyroid hormone receptor alpha)
- TKT (transketolase)
- TMEM115 (transmembrane protein 115)
- TPI1 (triosephosphate isomerase 1)
- UCP1 (uncoupling protein 1)
- WDFY2 (WD repeat and FYVE domain containing 2)
- WDR1 (WD repeat domain 1)
- YWHAG (tyrosine 3-monooxygenase/tryptophan 5-monooxygenase activation protein gamma)
